Organism: Homo sapiens
Source: Enrichr library Rare Diseases GeneRIF Gene Lists
Set type: genes associated with a disease
Resource: https://www.ncbi.nlm.nih.gov/gene/about-generif

Genes (60):
- ADH1B (alcohol dehydrogenase 1B (class I), beta polypeptide)
- ALDH2 (aldehyde dehydrogenase 2 family member)
- ATL1 (atlastin GTPase 1)
- ATL3 (atlastin GTPase 3)
- BSCL2 (BSCL2 lipid droplet biogenesis associated, seipin)
- CALCA (calcitonin related polypeptide alpha)
- CCT5 (chaperonin containing TCP1 subunit 5)
- DCTN1 (dynactin subunit 1)
- DMPK (DM1 protein kinase)
- DNMT1 (DNA methyltransferase 1)
- ELP1 (elongator acetyltransferase complex subunit 1)
- EMP2 (epithelial membrane protein 2)
- ENO2 (enolase 2)
- GAL (galanin and GMAP prepropeptide)
- GAN (gigaxonin)
- GFRA2 (GDNF family receptor alpha 2)
- GJB1 (gap junction protein beta 1)
- HK1 (hexokinase 1)
- HSPB1 (heat shock protein family B (small) member 1)
- HSPB8 (heat shock protein family B (small) member 8)
- IGHMBP2 (immunoglobulin mu DNA binding protein 2)
- INS (insulin)
- KIF1A (kinesin family member 1A)
- LITAF (lipopolysaccharide induced TNF factor)
- LMNA (lamin A/C)
- MFN2 (mitofusin 2)
- MME (membrane metalloendopeptidase)
- MORC2 (MORC family CW-type zinc finger 2)
- MPZ (myelin protein zero)
- MT-ATP6 (mitochondrially encoded ATP synthase 6)
- MTMR2 (myotubularin related protein 2)
- NDRG1 (N-myc downstream regulated 1)
- NFKB1 (nuclear factor kappa B subunit 1)
- NGF (nerve growth factor)
- NGFR (nerve growth factor receptor)
- NTRK1 (neurotrophic receptor tyrosine kinase 1)
- PARP1 (poly(ADP-ribose) polymerase 1)
- PDK3 (pyruvate dehydrogenase kinase 3)
- PIEZO2 (piezo type mechanosensitive ion channel component 2)
- PLEKHG4 (pleckstrin homology and RhoGEF domain containing G4)
- PMP22 (peripheral myelin protein 22)
- PRDM12 (PR/SET domain 12)
- RAB7A (RAB7A, member RAS oncogene family)
- ROR1 (ROR family WNT receptor 1)
- SCN11A (sodium voltage-gated channel alpha subunit 11)
- SCN9A (sodium voltage-gated channel alpha subunit 9)
- SH3TC2 (SH3 domain and tetratricopeptide repeats 2)
- SLC12A2 (solute carrier family 12 member 2)
- SOX10 (SRY-box transcription factor 10)
- SPG11 (SPG11 vesicle trafficking associated, spatacsin)
- SPTLC1 (serine palmitoyltransferase long chain base subunit 1)
- SPTLC2 (serine palmitoyltransferase long chain base subunit 2)
- TFG (trafficking from ER to golgi regulator)
- TNFRSF1A (TNF receptor superfamily member 1A)
- TRPV4 (transient receptor potential cation channel subfamily V member 4)
- TTR (transthyretin)
- VAC14 (VAC14 component of PIKFYVE complex)
- VCP (valosin containing protein)
- VWF (von Willebrand factor)
- WNK1 (WNK lysine deficient protein kinase 1)

Gene set: Sensory neuropathy type 1
